HSC-4
Homo sapiens, Harmonizome dataset Sanger Dependency Map Cancer Cell Line Proteomics

cell line derived from Oral Cavity Carcinoma Tumour (Cell Model Passports, SIDM00588)

Link: https://cellmodelpassports.sanger.ac.uk/passports/SIDM00588
Set type: cell line
Association: gene-cell line associations by differential expression of genes across cell lines
Measurement: protein expression by mass spectrometry

Higher abundance (99):
- ELL (elongation factor for RNA polymerase II)
- MED15 (mediator complex subunit 15)
- IK (IK cytokine)
- CSNK1A1 (casein kinase 1 alpha 1)
- EXOSC7 (exosome component 7)
- SYNE2 (spectrin repeat containing nuclear envelope protein 2)
- SLC3A2 (solute carrier family 3 member 2)
- LPCAT4 (lysophosphatidylcholine acyltransferase 4)
- RALYL (RALY RNA binding protein like)
- RAE1 (ribonucleic acid export 1)
- KRT2 (keratin 2)
- PIGO (phosphatidylinositol glycan anchor biosynthesis class O)
- HSD17B11 (hydroxysteroid 17-beta dehydrogenase 11)
- DDX50 (DExD-box helicase 50)
- ARHGEF16 (Rho guanine nucleotide exchange factor 16)
- COL6A3 (collagen type VI alpha 3 chain)
- NOLC1 (nucleolar and coiled-body phosphoprotein 1)
- WDR12 (WD repeat domain 12)
- EBNA1BP2 (EBNA1 binding protein 2)
- NUP93 (nucleoporin 93)
- MPHOSPH10 (M-phase phosphoprotein 10)
- THOC6 (THO complex subunit 6)
- CETN3 (centrin 3)
- CEPT1 (choline/ethanolamine phosphotransferase 1)
- MAN2C1 (mannosidase alpha class 2C member 1)
- RABGAP1L (RAB GTPase activating protein 1 like)
- DIDO1 (death inducer-obliterator 1)
- CRYM (crystallin mu)
- KTN1 (kinectin 1)
- SCAMP2 (secretory carrier membrane protein 2)
- NUP133 (nucleoporin 133)
- FAM117B (family with sequence similarity 117 member B)
- DDC (dopa decarboxylase)
- ITCH (itchy E3 ubiquitin protein ligase)
- MAP4K4 (mitogen-activated protein kinase kinase kinase kinase 4)
- SF3B2 (splicing factor 3b subunit 2)
- DVL2 (dishevelled segment polarity protein 2)
- HMOX1 (heme oxygenase 1)
- VTI1B (vesicle transport through interaction with t-SNAREs 1B)
- URB2 (URB2 ribosome biogenesis homolog)
- SUN1 (Sad1 and UNC84 domain containing 1)
- AATF (apoptosis antagonizing transcription factor)
- RAB39A (RAB39A, member RAS oncogene family)
- SNRPB2 (small nuclear ribonucleoprotein polypeptide B2)
- USP47 (ubiquitin specific peptidase 47)
- XAB2 (XPA binding protein 2)
- DDX27 (DEAD-box helicase 27)
- ACTR5 (actin related protein 5)
- TRMT61A (tRNA methyltransferase 61A)
- PLEKHG3 (pleckstrin homology and RhoGEF domain containing G3)
- RSRC1 (arginine and serine rich coiled-coil 1)
- IL1RAP (interleukin 1 receptor accessory protein)
- MAD1L1 (mitotic arrest deficient 1 like 1)
- BRIX1 (biogenesis of ribosomes BRX1)
- FOXK1 (forkhead box K1)
- SLC1A3 (solute carrier family 1 member 3)
- NEO1 (neogenin 1)
- KPNA4 (karyopherin subunit alpha 4)
- MFAP1 (microfibril associated protein 1)
- COL1A2 (collagen type I alpha 2 chain)
- ASL (argininosuccinate lyase)
- ZNF326 (zinc finger protein 326)
- BCAS2 (BCAS2 pre-mRNA processing factor)
- ZFR (zinc finger RNA binding protein)
- MBD4 (methyl-CpG binding domain 4, DNA glycosylase)
- MAGI3 (membrane associated guanylate kinase, WW and PDZ domain containing 3)
- FASTKD4 (FASTK mitochondrial RNA regulator 4)
- METTL1 (methyltransferase 1, tRNA methylguanosine)
- WDR11 (WD repeat domain 11)
- POLR3B (RNA polymerase III subunit B)
- CSTF1 (cleavage stimulation factor subunit 1)
- RBMX2 (RNA binding motif protein X-linked 2)
- PPTC7 (protein phosphatase targeting COQ7)
- WDR47 (WD repeat domain 47)
- WDR37 (WD repeat domain 37)
- GLE1 (GLE1 RNA export mediator)
- ANKS6 (ankyrin repeat and sterile alpha motif domain containing 6)
- DOCK2 (dedicator of cytokinesis 2)
- ATP4A (ATPase H+/K+ transporting subunit alpha)
- SLC9D1 (solute carrier family 9 member D1)
- RPGRIP1L (RPGRIP1 like)
- PTGFRN (prostaglandin F2 receptor inhibitor)
- MRPL57 (mitochondrial ribosomal protein L57)
- NFYB (nuclear transcription factor Y subunit beta)
- SACK1C (scaffolding CK1 anchoring protein C)
- CLIC5 (CLIC family member 5)
- LOC105371061
- DHRS7 (dehydrogenase/reductase 7)
- ZC3H18 (zinc finger CCCH-type containing 18)
- KANK4 (KN motif and ankyrin repeat domains 4)
- PPP2R5E (protein phosphatase 2 regulatory subunit B'epsilon)
- SMC5 (structural maintenance of chromosomes 5)
- ADAMTS12 (ADAM metallopeptidase with thrombospondin type 1 motif 12)
- GPHN (gephyrin)
- RRP12 (ribosomal RNA processing 12 homolog)
- SLC7A5 (solute carrier family 7 member 5)
- ANKS1A (ankyrin repeat and sterile alpha motif domain containing 1A)
- CTDSPL2 (CTD small phosphatase like 2)
- RAB4A (RAB4A, member RAS oncogene family)

Lower abundance (99):
- ALDH6A1 (aldehyde dehydrogenase 6 family member A1)
- TPRKB (TP53RK binding protein)
- ELMO2 (engulfment and cell motility 2)
- GTF2A1 (general transcription factor IIA subunit 1)
- LZIC (leucine zipper and CTNNBIP1 domain containing)
- IFI44L (interferon induced protein 44 like)
- UBR7 (ubiquitin protein ligase E3 component n-recognin 7)
- ADO (2-aminoethanethiol dioxygenase)
- CDK18 (cyclin dependent kinase 18)
- MTX3 (metaxin 3)
- SEC61A1 (SEC61 translocon subunit alpha 1)
- MED25 (mediator complex subunit 25)
- MED22 (mediator complex subunit 22)
- ATPAF2 (ATP synthase mitochondrial F1 complex assembly factor 2)
- RBPMS (RNA binding protein, mRNA processing factor)
- DNAJB6 (DnaJ heat shock protein family (Hsp40) member B6)
- ELF2 (E74 like ETS transcription factor 2)
- ATAD3B (ATPase family AAA domain containing 3B)
- CDK7 (cyclin dependent kinase 7)
- SKIC2 (SKI2 subunit of superkiller complex)
- MAPK13 (mitogen-activated protein kinase 13)
- PRSS12 (serine protease 12)
- CCNB2 (cyclin B2)
- NECAP2 (NECAP endocytosis associated 2)
- CEP250 (centrosomal protein 250)
- MORC2 (MORC family CW-type zinc finger 2)
- TMEM68 (transmembrane protein 68)
- BAG1 (BAG cochaperone 1)
- CXXC1 (CXXC finger protein 1)
- LARP7 (La ribonucleoprotein 7, transcriptional regulator)
- RBM5 (RNA binding motif protein 5)
- PBXIP1 (PBX homeobox interacting protein 1)
- VCPIP1 (valosin containing protein interacting protein 1)
- ISOC1 (isochorismatase domain containing 1)
- MTPAP (mitochondrial poly(A) polymerase)
- EXOC3 (exocyst complex component 3)
- ITM2A (integral membrane protein 2A)
- NAV1 (neuron navigator 1)
- TBCE (tubulin folding cofactor E)
- CASP2 (caspase 2)
- WDR48 (WD repeat domain 48)
- MKRN2 (makorin ring finger protein 2)
- DCD (dermcidin)
- ACOT13 (acyl-CoA thioesterase 13)
- CAPZA2 (capping actin protein of muscle Z-line subunit alpha 2)
- PPP4R2 (protein phosphatase 4 regulatory subunit 2)
- MYH1 (myosin heavy chain 1)
- FRYL (FRY like transcription coactivator)
- CDK2AP1 (cyclin dependent kinase 2 associated protein 1)
- RNF5 (ring finger protein 5)
- MROH2B (maestro heat like repeat family member 2B)
- ZBTB42 (zinc finger and BTB domain containing 42)
- P4HTM (prolyl 4-hydroxylase, transmembrane)
- PHC2 (polyhomeotic homolog 2)
- LOC105376797
- POLR3K (RNA polymerase III subunit K)
- HSCB (HscB mitochondrial iron-sulfur cluster cochaperone)
- EDEM3 (ER degradation enhancing alpha-mannosidase like protein 3)
- CDK5 (cyclin dependent kinase 5)
- TOM1 (target of myb1 membrane trafficking protein)
- ENDOG (endonuclease G)
- BPNT1 (3'(2'), 5'-bisphosphate nucleotidase 1)
- HPCAL1 (hippocalcin like 1)
- MYLK (myosin light chain kinase)
- AVEN (apoptosis and caspase activation inhibitor)
- AP3M1 (adaptor related protein complex 3 subunit mu 1)
- C12orf43 (chromosome 12 open reading frame 43)
- FGF2 (fibroblast growth factor 2)
- SAMD4B (sterile alpha motif domain containing 4B)
- ACAA2 (acetyl-CoA acyltransferase 2)
- TRIP4 (thyroid hormone receptor interactor 4)
- UNG (uracil DNA glycosylase)
- MRPL35 (mitochondrial ribosomal protein L35)
- SCFD2 (sec1 family domain containing 2)
- FERMT3 (FERM domain containing kindlin 3)
- PPP2R2A (protein phosphatase 2 regulatory subunit Balpha)
- SPRYD7 (SPRY domain containing 7)
- IFT172 (intraflagellar transport 172)
- NGRN (neugrin, neurite outgrowth associated)
- LCN2 (lipocalin 2)
- SLC44A1 (solute carrier family 44 member 1)
- SLC19A1 (solute carrier family 19 member 1)
- GGCX (gamma-glutamyl carboxylase)
- MYO5B (myosin VB)
- ABCF3 (ATP binding cassette subfamily F member 3)
- TBCC (tubulin folding cofactor C)
- PURA (purine rich element binding protein A)
- PNMA1 (PNMA family member 1)
- CKS1B (CDC28 protein kinase regulatory subunit 1B)
- FMNL1 (formin like 1)
- CMBL (carboxymethylenebutenolidase homolog)
- PARG (poly(ADP-ribose) glycohydrolase)
- PALLD (palladin, cytoskeletal associated protein)
- ZNF24 (zinc finger protein 24)
- ABI2 (abl interactor 2)
- MIR3910-2 (microRNA 3910-2)
- RSU1 (Ras suppressor protein 1)
- PMM2 (phosphomannomutase 2)
- ARMCX4 (armadillo repeat containing X-linked 4)
